# PMC6522222-NIHMS977514-supplement-Sup Table 15.xlsx-WT4 WT5-Unnamed 0 POU6F2

Organism: Homo sapiens
Source: Enrichr library Rummagene transcription factors
Set type: gene sets mined from supplementary tables of open-access papers
Resource: https://rummagene.com/

Genes (306):
ABI2, ACP1, ACTB, ACTG1, ADRM1, ALDOA, AOPEP, AP2M1, APRT, ARL6IP4, ARPC2, ARPP19, ATP5IF1, ATP5MC1, ATP5MC3, ATP5PF, ATP5PO, ATP6V0B, B2M, B4GALT1, BCAS3, BEX3, BID, BLVRB, BMP7,
BOLA3, BST2, BTF3, BUB3, C1QBP, CALM3, CANX, CCT5, CD24, CDC42, CDK4, CDV3, CLDN4, CLDN7, CLIC3, CLTC, CNBP, COPS9, COX6C, COX7A2, COX7A2L, COX7A2P2, COX7C, COX8A, CPE,
CRABP2, CTNNA1, CTNNB1, CTTN, CYB5A, DCTPP1, DDX5, DGUOK, DHCR24, DMKN, DNAJC19, DNPH1, DUS1L, DYNC2I2, ECH1, EDF1, EEF1A1, EEF1A1P5, EEF1B2, EI24, EIF2AK2, EIF4A1, EIF5A, EIF5AL1, ENO1,
EPPK1, EVL, FAAP20, FADS1, FDX1, FES, FKBP2, FLNA, FTL, FXYD3, GAPDH, GATA3, GCSH, GFUS, GNAS, GNG5, GNG5B, GPX4, GTF3A, GUK1, H1-2, H2AC4, H2AC8, H2AJ, H3-3A,
H3-5, HAGHL, HINT1, HMGN1, HMGN2, HNRNPH1, HPCAL1, HSBP1L1, HSP90AA1, HSP90AA4P, HSPB1, ID1, ID3, IER3, IFI27, IFI27L1, IFI27L2, IFIT1, IFIT1B, IFIT3, IGFBP5, IMP4, ITPRID2, JPT1, JTB,
JUND, KCNK15, KIF22, KRT7, LAGE3, LAMTOR1, LAMTOR4, LAPTM4B, LDLRAD4, LGALS3, LRRC75A, LSM5, LXN, LY6E, LYSMD2, MACROD1, MCCC2, MDM4, MEA1, METTL26, METTL5, MFF, MGP, MRPL11, MRPL14,
MRPL41, MRPS16, MRPS23, MRPS34, MSI2, MSMB, MT-CO2, MT-ND1, MT-ND2, MT-ND4, MT-ND5, MT-ND6, MT1X, MT2A, MXD4, MYL6B, MZT2A, MZT2B, NAA38, NAA50, NBDY, NCBP2, NCBP2L, NDUFB10, NDUFS5,
NDUFS6, NECAB1, NHERF2, NME1, NME3, NME4, NOP10, NOP53, NSA2, NUDC, NUPR1, OAS2, OAZ1, OAZ2, ORMDL1, OST4, PARP14, PBX1, PCNP, PDXK, PDZK1, PDZK1P1, PFN1, PHB1, PHKG1,
PHLDA2, PHPT1, PKIB, PLK2, PPDPF, PPP3CA, PRDX1, PRDX5, PREX1, PRR7, PSMA7, PSMB9, PSMC5, PSME1, PTMS, PTPN1, PYURF, RAB13, RARA, RBBP8, RBCK1, RDX, REXO2, RHOD, RNASEH2C,
RNF130, RNF7, RPL23A, RPL24, RPL26, RPL26L1, RPL35A, RPL37, RPL39L, RPL7A, RPS16, RPS19BP1, RPS21, RPS23, RPS27A, RPS7, RPS8, S100A13, S100A14, S100A6, SCD, SELENOT, SERP1, SET, SETSIP,
SF3B6, SFN, SHFL, SIAH2, SIKE1, SKA2, SLC25A39, SLC26A2, SLC39A6, SMIM22, SOX3, SPATS2L, SPG21, SRM, SRP14, SSR3, SSU72, STARD10, STMN1, SULF2, SUMO1, SUMO2, SUMO3, SUPT4H1, SYT12,
TAGLN2, TBCA, TFF3, TIMCC, TIMM8B, TOB1, TPD52L2, TPM1, TRMT112, TXNDC17, UBB, UBE2E3, UBE2L6, UBE2Z, UBL3, UQCRH, UQCRHL, UQCRQ, VDAC1, VGF, VMP1, XAF1, XBP1, YWHAE, YY1,
ZFP36L1, ZFP36L2, ZG16B, ZNF593, ZNF706, ZNHIT1

Study: PMC6522222
